# Chronic myeloproliferative disorders

Organism: Homo sapiens
Source: Enrichr library Rare Diseases GeneRIF Gene Lists
Set type: genes associated with a disease
Resource: https://www.ncbi.nlm.nih.gov/gene/about-generif

Genes (105):
- EZH2 (enhancer of zeste 2 polycomb repressive complex 2 subunit)
- FAS (Fas cell surface death receptor)
- IKZF1 (IKAROS family zinc finger 1)
- XRCC1 (X-ray repair cross complementing 1)
- PTEN (phosphatase and tensin homolog)
- KIR3DL1 (killer cell immunoglobulin like receptor, three Ig domains and long cytoplasmic tail 1)
- SIRT1 (sirtuin 1)
- TET2 (tet methylcytosine dioxygenase 2)
- TP53 (tumor protein p53)
- KIR2DS2 (killer cell immunoglobulin like receptor, two Ig domains and short cytoplasmic tail 2)
- XIAP (X-linked inhibitor of apoptosis)
- CTNNB1 (catenin beta 1)
- KIT (KIT proto-oncogene, receptor tyrosine kinase)
- WT1 (WT1 transcription factor)
- FLT3 (fms related receptor tyrosine kinase 3)
- SETBP1 (SET binding protein 1)
- JAK2 (Janus kinase 2)
- TNF (tumor necrosis factor)
- PTPN6 (protein tyrosine phosphatase non-receptor type 6)
- GSTP1 (glutathione S-transferase pi 1)
- TERT (telomerase reverse transcriptase)
- CD34 (CD34 molecule)
- RUNX1 (RUNX family transcription factor 1)
- ABCB1 (ATP binding cassette subfamily B member 1)
- GADD45A (growth arrest and DNA damage inducible alpha)
- IRF8 (interferon regulatory factor 8)
- GSK3B (glycogen synthase kinase 3 beta)
- BCL6 (BCL6 transcription repressor)
- PDGFRB (platelet derived growth factor receptor beta)
- CALR (calreticulin)
- AKT1 (AKT serine/threonine kinase 1)
- NPM1 (nucleophosmin 1)
- IDH2 (isocitrate dehydrogenase (NADP(+)) 2)
- CBY1 (chibby 1, beta catenin antagonist)
- ABCC1 (ATP binding cassette subfamily C member 1 (ABCC1 blood group))
- HES1 (hes family bHLH transcription factor 1)
- SOCS1 (suppressor of cytokine signaling 1)
- MAPK1 (mitogen-activated protein kinase 1)
- KDR (kinase insert domain receptor)
- STAT5B (signal transducer and activator of transcription 5B)
- MMP9 (matrix metallopeptidase 9)
- LYN (LYN proto-oncogene, Src family tyrosine kinase)
- CXCL12 (C-X-C motif chemokine ligand 12)
- BCL2 (BCL2 apoptosis regulator)
- PDGFRA (platelet derived growth factor receptor alpha)
- MAPK14 (mitogen-activated protein kinase 14)
- MTOR (mechanistic target of rapamycin kinase)
- POU2F1 (POU class 2 homeobox 1)
- FYN (FYN proto-oncogene, Src family tyrosine kinase)
- CBL (Cbl proto-oncogene)
- MTHFR (methylenetetrahydrofolate reductase)
- IL1B (interleukin 1 beta)
- TGFB1 (transforming growth factor beta 1)
- HLA-A (major histocompatibility complex, class I, A)
- BAX (BCL2 associated X, apoptosis regulator)
- SLC22A1 (solute carrier family 22 member 1)
- TNFSF10 (TNF superfamily member 10)
- GSTM1 (glutathione S-transferase mu 1)
- IDH1 (isocitrate dehydrogenase (NADP(+)) 1)
- DNMT3A (DNA methyltransferase 3 alpha)
- IFNG (interferon gamma)
- JAK3 (Janus kinase 3)
- SOCS3 (suppressor of cytokine signaling 3)
- HLA-B (major histocompatibility complex, class I, B)
- BCL2L1 (BCL2 like 1)
- BCL2L11 (BCL2 like 11)
- AHI1 (Abelson helper integration site 1)
- ABCG2 (ATP binding cassette subfamily G member 2 (JR blood group))
- CSF3R (colony stimulating factor 3 receptor)
- MECOM (MDS1 and EVI1 complex locus)
- BCR (BCR activator of RhoGEF and GTPase)
- CYP1A1 (cytochrome P450 family 1 subfamily A member 1)
- CYP3A5 (cytochrome P450 family 3 subfamily A member 5)
- AXL (AXL receptor tyrosine kinase)
- PDCD1 (programmed cell death 1)
- CRKL (CRK like proto-oncogene, adaptor protein)
- SLCO1B3 (solute carrier organic anion transporter family member 1B3)
- BIRC5 (baculoviral IAP repeat containing 5)
- ASXL1 (ASXL transcriptional regulator 1)
- VEGFA (vascular endothelial growth factor A)
- GATA1 (GATA binding protein 1)
- CIP2A (cellular inhibitor of PP2A)
- KRAS (KRas proto-oncogene, GTPase)
- SALL4 (spalt like transcription factor 4)
- CDKN1B (cyclin dependent kinase inhibitor 1B)
- HMOX1 (heme oxygenase 1)
- ETV6 (ETS variant transcription factor 6)
- CEBPA (CCAAT enhancer binding protein alpha)
- GATA2 (GATA binding protein 2)
- SPHK1 (sphingosine kinase 1)
- STAT3 (signal transducer and activator of transcription 3)
- STAT5A (signal transducer and activator of transcription 5A)
- CASP3 (caspase 3)
- PRAME (PRAME nuclear receptor transcriptional regulator)
- AURKA (aurora kinase A)
- HLA-DRB1 (major histocompatibility complex, class II, DR beta 1)
- MIR21 (microRNA 21)
- NFKB1 (nuclear factor kappa B subunit 1)
- ABL1 (ABL proto-oncogene 1, non-receptor tyrosine kinase)
- LCN2 (lipocalin 2)
- SRC (SRC proto-oncogene, non-receptor tyrosine kinase)
- MYC (MYC proto-oncogene, bHLH transcription factor)
- BMI1 (BMI1 proto-oncogene, polycomb ring finger)
- MPL (MPL proto-oncogene, thrombopoietin receptor)
- GSTT1 (glutathione S-transferase theta 1)
